Transcription factor: ZHX2 (zinc fingers and homeoboxes 2)
Species: Homo sapiens
Database: ChEA3 tissue library, lymphatic
Content: genes co-expressed with the factor in samples of this tissue

Co-expressed genes (300):
HLA-U, LY9, PRDM2, GATAD2B, DNAJC19P5, EZR, REL, AC074338.4, B4GALT1, ATP5MFP6, CYP2F2P, PPTC7, CTD-2010I16.1, TICAM1, TRBV24-1, BACH2, PRDM4, IGLV2-28, KAT6A, TRAJ35, VN1R83P, BAZ1A, DSC1, RP11-14I17.1, RP11-113K21.1,
RP1-128O3.5, CCNI, RPLP2, TRAV12-1, PHACTR2P1, PRRC2C, GNA13, CTD-2017C7.3, ZNF775, SMAD3, IGKV1-6, ZNF398, TRAJ32, KMT2A, BRAF, IGKV3D-7, SETD2, ARID5B, FGF9, GOLGA5P1, FOXP1, AC010733.5, IGHV5-78, IGHV2-26, IGLJ3,
CD44, TAB2, CDC42SE2, IGKJ4, SPATA32, TPM3P7, C12orf42, CCR7, RP11-392O18.2, RP11-537I16.2, HIVEP1, TRAV38-2DV8, SIN3A, BCORL1, MRPL53P1, P2RY10, CCDC174, IGHJ3, PDE4B, SESN3, MXI1, TRPV3, IGLV5-37, NECTIN4-AS1, RAB30,
AFTPH, IGKV1OR2-11, IGKV1OR2-9, WHAMM, ZNF165, HMGN1P2, RFX7, PATL1, ETV3, CXorf65, MAPK1IP1L, NR4A2, AP000580.1, UBE2R2, ELF1, CSNK2A2, USP24, ANGPTL7, IGKJ3, RNF38, AL022345.7, PHF12, OR7E26P, TP53BP2, OR7A5,
FBXL20, TESK1, OXSR1, QRSL1P3, RP11-162G10.1, RAB21, TRAV8-1, CXCL5, IGBP1P1, IGHV6-1, ATXN7L1, PUS10, IGLV2-5, IGKV7-3, IL1RN, PLAGL2, IGKV3-20, GGA3, MTRNR2L10, AMD1P3, HIVEP2, ZC3H12D, ELK4, KDM3A, EREG,
MTRNR2L6, RP11-349G13.1, NEFM, RP11-17P16.2, RNMT, SERPINB9, RP11-173A6.2, KLK1, RP1-261D10.1, HK2, TPT1P10, ZNF134, ATXN7, CD55, AKAP11, CH17-224D4.2, DCLK3, RPL35P3, CTC-412M14.5, PPP1R10, RPL23AP55, OR7E7P, SPEN, RP11-677N16.1, RP4-612B18.3,
MTCO3P23, AC131263.1, H2AZP4, OTUD4, RSL24D1P11, GPBP1, CXCR4, EBF1, SEC24B, AC069542.1, RP11-10L12.1, SETD5, RP11-1113L8.6, CHD2, SOX8, COX6B1P5, BTBD18, PKNOX1, TRAV39, AL590762.10, IGLV9-49, ZDHHC2, KMT2E, WDR44, POGZ,
RP11-797H7.1, CD83, RUBCNL, RP11-330M2.3, TET2, YBX1P8, RP11-820K3.4, FCF1P7, PDCL3P5, RAD51AP1P1, ZSWIM6, LAPTM5, MARF1, MTND5P25, UBE2V1P1, FCF1P2, RPL21P136, RPS15AP16, SCAF4, EIF3EP2, MTRNR2L2, SIPA1L1, NDUFB4P3, CTD-2547L16.3, ZMYND19P1,
RNGTTP1, FNBP1, RPL7P17, KLF3, RP11-382D8.3, GPR183, RP11-330L19.2, IRF4, SERPINB2, TXNL4B, DPRXP4, SELL, TRAJ27, IGKV3OR2-268, ZBTB24, RPS27P16, FCMR, RP11-269G24.7, HNRNPA1P35, AP1B1P1, FGFBP3, EVI2B, ATP5PBP1, KCNJ9, ZNF506,
RPS16P5, PLEKHF2, ABLIM1, CDR2, AC024060.1, TRBV18, RP11-365D9.1, CHD7, RP11-769N21.2, KRT8P23, IGLV2-18, MTCO3P44, RP11-635N19.2, SNRPCP4, RP11-568G11.5, KDM6B, RP11-288K12.1, FMO8P, SERTAD2, POLHP1, TRAV29DV5, BNIP5, ZCCHC2, CLEC4GP1, PHF20,
IGKV1OR2-108, PRDX3P1, RP11-55K22.2, DCAKD, PLET1, MTRNR2L11, RP1-267D11.1, RP11-299J3.6, RSBN1, AC008759.1, TRBV7-5, RP11-611O2.2, RP11-358L22.2, CHRAC1, SMR3B, IDS, SLAIN2, CTA-331F8.1, RPL12P21, CD300E, RP11-101B14.4, WAC, TACR1, IGKV5-2, TRAF3,
PIAS1, MT1XP1, AC013444.1, GDF5-AS1, OTUD1, CTD-2218G20.1, DDX18, CLLU1, OR4D10, RRAGC, RP11-23J18.1, VN1R65P, ARB2BP, CTB-179I1.2, TBC1D25, TCP11L2, TRAJ2, SIK3, MARK2P9, TRAJ25, FNDC7, RPL13P4, RP11-1060J15.3, AC004824.1, AC004824.2
